TYRO3 (Homo sapiens): relations recorded in curated interaction databases

TYRO3 interacts with A2M (BioGRID) [PMID 21163940]; ABL1 (IntAct/BioGRID) [PMID 35384245]; ABL2 (BioGRID) [PMID 35384245]; APOE (BioGRID) [PMID 21163940]; APP (IntAct/BioGRID) [PMID 35384245]; ARHGEF5 (BioGRID) [PMID 35384245]; ASAP1 (BioGRID) [PMID 35384245]; ATAD3B (IntAct/BioGRID) [PMID 35384245]; ATP1A1 (IntAct/BioGRID) [PMID 35384245]; ATP1B3 (IntAct/BioGRID) [PMID 35384245]; ATP2A2 (IntAct/BioGRID) [PMID 35384245]; ATP2B1 (IntAct/BioGRID) [PMID 35384245]; ATP5F1C (IntAct/BioGRID) [PMID 35384245]; ATP5PO (IntAct/BioGRID) [PMID 35384245]; AXL (BioGRID) [PMID 15964779]; BSG (IntAct/BioGRID) [PMID 35384245]; CANX (IntAct/BioGRID) [PMID 35384245]; CDC37 (IntAct/BioGRID) [PMID 35384245]; CDCA3 (BioGRID) [PMID 35384245]; CDH2 (IntAct/BioGRID) [PMID 35384245]; CEPT1 (IntAct/BioGRID) [PMID 35384245]; CHRNB3 (IntAct/BioGRID) [PMID 26186194, 28514442, 33961781]; CHTOP (BioGRID) [PMID 35384245]; CKAP4 (BioGRID) [PMID 35384245]; CLCC1 (BioGRID) [PMID 35384245].
TYRO3 interacts with CLGN (IntAct/BioGRID) [PMID 35384245]; CLN6 (IntAct/BioGRID) [PMID 35384245]; CLU (IntAct/BioGRID) [PMID 35384245]; CNNM4 (IntAct/BioGRID) [PMID 35384245]; COCH (IntAct/BioGRID) [PMID 35384245]; COL12A1 (BioGRID) [PMID 35384245]; COPS5 (IntAct/BioGRID) [PMID 21145461]; CPD (IntAct/BioGRID) [PMID 35384245]; CTDSP1 (IntAct/BioGRID) [PMID 28065597]; CTDSP2 (IntAct/BioGRID) [PMID 28065597]; CTNNA1 (IntAct/BioGRID) [PMID 35384245]; CTNNB1 (IntAct/BioGRID) [PMID 35384245]; DCK (BioGRID) [PMID 36736316]; DDOST (IntAct/BioGRID) [PMID 35384245]; DDRGK1 (BioGRID) [PMID 35384245]; DDX20 (IntAct/BioGRID) [PMID 35384245]; DISC1 (IntAct) [PMID 31413325]; DNAJA1 (IntAct/BioGRID) [PMID 35384245]; DNAJB11 (IntAct/BioGRID) [PMID 35384245]; DNAJC3 (IntAct/BioGRID) [PMID 35384245]; DSC3 (IntAct/BioGRID) [PMID 35384245]; EMD (IntAct/BioGRID) [PMID 35384245]; EPHA2 (BioGRID) [PMID 35384245]; ERBB2 (BioGRID) [PMID 30898150]; ERLIN2 (IntAct/BioGRID) [PMID 35384245].
TYRO3 interacts with FAM171B (BioGRID) [PMID 35384245]; FANCI (IntAct/BioGRID) [PMID 35384245]; FAR1 (IntAct/BioGRID) [PMID 35384245]; FYN (HPRD) [PMID 7537495]; GAS6 (BioGRID/HPRD) [PMID 8621659, 8939948]; GLA (IntAct/BioGRID) [PMID 35384245]; GNAI3 (BioGRID) [PMID 35384245]; GORASP2 (BioGRID) [PMID 35384245]; GRB2 (IntAct/BioGRID) [PMID 32296183, 35384245]; GTSE1 (BioGRID) [PMID 35384245]; GXYLT1 (IntAct/BioGRID) [PMID 35384245]; HACD3 (IntAct/BioGRID) [PMID 35384245]; HAX1 (IntAct/BioGRID) [PMID 35384245]; HDLBP (BioGRID) [PMID 22939629]; HLA-A (IntAct/BioGRID) [PMID 35384245]; HLA-H (BioGRID) [PMID 35384245]; HSD17B12 (IntAct/BioGRID) [PMID 35384245]; HSP90AA1 (IntAct/BioGRID) [PMID 22939624, 35384245]; HSP90AB1 (IntAct/BioGRID) [PMID 22939624, 35384245]; HSPA1A (BioGRID) [PMID 35384245]; HSPA1B (BioGRID) [PMID 35384245]; HSPA5 (IntAct/BioGRID) [PMID 35384245]; HSPA7 (BioGRID) [PMID 35384245]; HYOU1 (IntAct/BioGRID) [PMID 35384245]; IGF2R (IntAct/BioGRID) [PMID 35384245].
TYRO3 interacts with IKBKG (IntAct/BioGRID) [PMID 20098747]; IPPK (IntAct/BioGRID) [PMID 28514442, 33961781]; ITM2B (IntAct/BioGRID) [PMID 35384245]; JPH1 (BioGRID) [PMID 35384245]; KLK4 (IntAct/BioGRID) [PMID 25416956]; KRT40 (IntAct/BioGRID) [PMID 25416956]; KRTAP10-3 (BioGRID) [PMID 25416956]; KRTAP10-7 (IntAct/BioGRID) [PMID 25416956]; KRTAP10-8 (IntAct/BioGRID) [PMID 25416956]; KRTAP10-9 (IntAct/BioGRID) [PMID 25416956]; KRTAP4-2 (IntAct/BioGRID) [PMID 25416956]; KRTAP5-9 (IntAct/BioGRID) [PMID 21516116, 25416956, 31515488]; KRTAP9-2 (IntAct/BioGRID) [PMID 32296183]; LAMP1 (IntAct/BioGRID) [PMID 35384245]; LNX1 (BioGRID) [PMID 22889411]; LPAR1 (IntAct/BioGRID) [PMID 26186194, 28514442, 33961781]; LRRC59 (IntAct/BioGRID) [PMID 35384245]; LTN1 (IntAct/BioGRID) [PMID 35384245]; M6PR (IntAct/BioGRID) [PMID 35384245]; MAGT1 (IntAct/BioGRID) [PMID 35384245]; MAP4K5 (BioGRID) [PMID 35384245]; MDFI (IntAct/BioGRID) [PMID 25416956]; MET (IntAct/BioGRID) [PMID 35384245]; MGAT5B (BioGRID) [PMID 32296183]; MKRN2 (BioGRID) [PMID 32460013].
TYRO3 interacts with MON2 (IntAct/BioGRID) [PMID 35384245]; NCAM1 (IntAct/BioGRID) [PMID 35384245]; NCR3LG1 (IntAct/BioGRID) [PMID 35384245]; NDUFA4 (IntAct/BioGRID) [PMID 35384245]; NEU1 (IntAct/BioGRID) [PMID 35384245]; NFXL1 (BioGRID) [PMID 35384245]; NTPCR (IntAct/BioGRID) [PMID 35384245]; NUP188 (IntAct/BioGRID) [PMID 35384245]; PDIA4 (IntAct/BioGRID) [PMID 35384245]; PFKP (IntAct/BioGRID) [PMID 35384245]; PIK3R1 (BioGRID/HPRD) [PMID 10627473]; PIP4P1 (IntAct/BioGRID) [PMID 35384245]; PKM (IntAct) [PMID 24606918]; PLD3 (IntAct/BioGRID) [PMID 35384245]; PNPT1 (IntAct/BioGRID) [PMID 35384245]; PRKDC (IntAct/BioGRID) [PMID 35384245]; PROS1 (HPRD) [PMID 8641360]; PTDSS1 (IntAct/BioGRID) [PMID 35384245]; PTK7 (IntAct/BioGRID) [PMID 35384245]; PVR (IntAct/BioGRID) [PMID 35384245]; QSOX2 (IntAct/BioGRID) [PMID 35384245]; RAB11FIP5 (BioGRID) [PMID 35384245]; RAB1B (IntAct/BioGRID) [PMID 35384245]; RNF41 (IntAct/BioGRID) [PMID 35384245]; RPN1 (IntAct/BioGRID) [PMID 35384245].
TYRO3 interacts with RPN2 (IntAct/BioGRID) [PMID 35384245]; SEC61A1 (IntAct/BioGRID) [PMID 35384245]; SEL1L2 (IntAct/BioGRID) [PMID 35384245]; SFXN4 (IntAct/BioGRID) [PMID 35384245]; SLC1A3 (IntAct/BioGRID) [PMID 35384245]; SLC25A3 (IntAct/BioGRID) [PMID 35384245]; SLC25A5 (IntAct/BioGRID) [PMID 35384245]; SLC25A6 (IntAct/BioGRID) [PMID 35384245]; SLC39A7 (IntAct/BioGRID) [PMID 35384245]; SLC3A2 (IntAct/BioGRID) [PMID 35384245]; SRC (BioGRID/HPRD) [PMID 7537495]; SRPRA (BioGRID) [PMID 35384245]; SRPRB (IntAct/BioGRID) [PMID 35384245]; SSR1 (IntAct/BioGRID) [PMID 35384245]; SSR4 (IntAct/BioGRID) [PMID 35384245]; STIM1 (BioGRID) [PMID 35384245]; STIM2 (BioGRID) [PMID 35384245]; STK16 (IntAct/BioGRID) [PMID 32707033]; STT3A (IntAct/BioGRID) [PMID 35384245]; STT3B (IntAct/BioGRID) [PMID 35384245]; SUPV3L1 (IntAct/BioGRID) [PMID 35384245]; TACC1 (BioGRID) [PMID 35384245]; TECR (IntAct/BioGRID) [PMID 35384245]; TFRC (IntAct/BioGRID) [PMID 35384245]; TGFBR1 (IntAct/BioGRID) [PMID 35384245].
TYRO3 interacts with TM9SF3 (IntAct/BioGRID) [PMID 35384245]; TMEM106B (IntAct/BioGRID) [PMID 35384245]; TMEM30B (IntAct/BioGRID) [PMID 28514442, 33961781]; TMX1 (IntAct/BioGRID) [PMID 35384245]; TNIP1 (IntAct/BioGRID) [PMID 21516116, 31515488]; TUBB6 (IntAct/BioGRID) [PMID 35384245]; USP6NL (BioGRID) [PMID 35384245]; VWC2L (IntAct/BioGRID) [PMID 32296183]; XPO1 (IntAct/BioGRID) [PMID 35384245]; XPOT (IntAct/BioGRID) [PMID 35384245]; YES1 (HPRD) [PMID 7537495]; ZNF146 (IntAct/BioGRID) [PMID 35384245].